ectodermal dysplasia, ectrodactyly, and macular dystrophy syndrome
Mus musculus, Alliance of Genome Resources disease annotations

An ectodermal dysplasia characterized by ectodermal dysplasia, ectrodactyly, and macular dystrophy that has material basis in homozygous or compound heterozygous mutation in the CDH3 gene on chromosome 16q22.1.

Identifier: DOID:0111649
Synonyms: ectodermal dysplasia, ectrodactyly, and macular dystrophy; ectodermal dysplasia-ectrodactyly-macular dystrophy; ectodermal dysplasia-ectrodactyly-macular dystrophy syndrome; EEMS; EEM Syndrome
Parent terms: is a autosomal recessive disease; is a ectodermal dysplasia; is a macular degeneration; is a Congenital Hand Deformities
Evidence codes: IEA electronic annotation

Associated genes (1):
- Cdh3 (cadherin 3): implicated via orthology, IEA based on CDH3 (Hsa)
